amnion mesoderm
Mus musculus, Alliance of Genome Resources curated wild-type expression

Identifier: EMAPA:16111
Parent terms: is a extraembryonic mesoderm; part of amnion
Aspect: anatomical structure

Genes expressed here (15):
- Ecsit (ECSIT signalling integrator): (TS11, RNA in situ) PMID:14633973
- Msx1 (msh homeobox 1): (TS11, RNA in situ) PMID:27435625
- Ccnd2 (cyclin D2): (TS11, RNA in situ) PMID:9603423
- Msx2 (msh homeobox 2): (TS11, RNA in situ) PMID:27435625
- Smad1 (SMAD family member 1): (TS11, RNA in situ) PMID:11566864
- Col4a1 (collagen, type IV, alpha 1): (TS11, immunohistochemistry) PMID:29884675
- Igf2r (insulin-like growth factor 2 receptor): (TS11, knock-in reporter) PMID:9076684
- Smad5 (SMAD family member 5): (TS11, RNA in situ) PMID:11566864
- Ahnak (AHNAK nucleoprotein): (TS11, immunohistochemistry) PMID:14516657; (TS11, RNA in situ) PMID:11284963
- Tbx3 (T-box 3): (TS11, RNA in situ) PMID:8853987
- Popdc2 (popeye domain containing 2): (TS11, knock-in reporter) PMID:18189275
- Tbx20 (T-box 20): (TS11, RNA in situ) PMID:11118890
- Bmp2 (bone morphogenetic protein 2): (TS11, RNA in situ) PMID:7605753; (TS11, RNA in situ) PMID:24633704; 1 more
- Bmp4 (bone morphogenetic protein 4): (TS11, RNA in situ) PMID:27061115; (TS11, RNA in situ) PMID:11566864; 1 more
- Igf2 (insulin-like growth factor 2): (TS11, RNA in situ) PMID:1964408
